Organism: Homo sapiens
Source: miEAA, NPInter mature

microRNAs (24):
- hsa-miR-1272
- hsa-miR-1322
- hsa-miR-193a-3p
- hsa-miR-193b-3p
- hsa-miR-25-3p
- hsa-miR-300
- hsa-miR-3119
- hsa-miR-3128
- hsa-miR-3140-3p
- hsa-miR-3176
- hsa-miR-345-5p
- hsa-miR-367-3p
- hsa-miR-381-3p
- hsa-miR-4256
- hsa-miR-433-3p
- hsa-miR-514a-3p
- hsa-miR-514b-3p
- hsa-miR-548u
- hsa-miR-549a-3p
- hsa-miR-655-3p
- hsa-miR-664a-3p
- hsa-miR-744-3p
- hsa-miR-92a-1-5p
- hsa-miR-92b-3p

microRNA set: AIMP2
